Transcription factor: PLSCR1 (phospholipid scramblase 1)
Species: Homo sapiens
Database: ChEA3 tissue library, lung
Content: genes co-expressed with the factor in samples of this tissue

Co-expressed genes (300):
IFIT3, PARP9, IFIH1, IFI30, CCR1, TYMP, OAS2, CTSS, IFI44, CNDP2, MX1, WARS1, CMPK2, GBP1, IRF9, SAT1, CAPG, CD14, GLUL, RNF13, SNX2, EPSTI1, HLA-DMA, CLIC2, HLA-DMB,
SQOR, HCK, AIF1, NCF2, IFI35, IFIT2, HLA-DRA, CD68, GBP3, IFI6, FPR3, MS4A4A, C9orf72, SERPING1, SERPINB1, CD86, C3AR1, NCF4, HK3, ATP6V1B2, CD74, CD300LF, CD40, PTAFR, GCA,
HNMT, CLEC7A, CCRL2, TLR1, RNASE6, PARP12, TNFSF13, FCGRT, IFNGR1, VAMP8, LILRB2, LY86, LYN, PSAP, RNASET2, SGK1, CXCL3, TCN2, SNX10, THBD, HLA-DPA1, IRF7, SCPEP1, TREM1, STX12,
NLRC4, SAMD9L, GK, DTX3L, C1orf162, FGR, SLC43A3, PILRA, MS4A7, CPVL, SIGLEC9, OAS3, BST2, OAS1, RAB20, MMP19, UBE2L6, SDCBP, CSF2RB, DHX58, PLEKHO2, IL3RA, MPC1, CSF1R, SERPINA1,
CTSB, CXCL16, OLR1, HLA-DRB1, IRF8, THEMIS2, TREM2, C1QB, C1QA, MYD88, LILRB3, ALOX5, CLEC4A, ADA2, SCO2, CASP1, MAFB, CASP4, RNF144B, GRN, PPT1, ACSL1, TFEC, GPR34, DRAM2,
LY96, P2RX7, TLR4, FGL2, PYCARD, TMBIM4, CXCL10, IFNGR2, DDX60L, CD274, IL15RA, MS4A6A, MNDA, IGSF6, LAPTM5, PTPRE, PARP14, CD83, GNG10, IL10RB, ASAH1, ADPRH, MARCHF1, CYBB, FCGR3A,
IFIT1, NHLRC3, RASSF4, SIGLEC1, TNFSF10, SLC31A2, STOM, CD4, NPL, OTUD1, CD300C, TYROBP, CFB, LILRB4, LRRC25, PLBD1, SAMHD1, ITGAX, IFIT5, TSPO, CSTB, RNF19B, PPP1R11, GLIPR2, ENPP4,
ARRDC3, UBE2D1, APOL1, LIPA, P2RY13, SECTM1, CYP27A1, IFNAR1, TMEM35B, C1QC, SYK, STX11, PLAUR, PIK3AP1, CTSD, SLC11A1, PCOLCE2, SPI1, FABP5, ACP5, IFI16, HLA-DPB1, ICAM1, B3GNT5, SELENOF,
DPEP2, TMEM176B, ATP6V0B, HERC6, OSCAR, ERP44, ADTRP, GBP2, FBP1, DOK3, PLA1A, RMDN3, SYNGR2, CYSTM1, ATP6V1G1, ITM2B, IDO1, FPR1, DYNLT1, HBEGF, CHMP5, MOB3B, BCL2A1, MPEG1, FCER1G,
CTBS, LMBRD1, OASL, APOL2, FPR2, ARPC3, CTSC, DECR1, TOM1, SIRPB1, HLA-DQB1, LGALS9, CMKLR1, VSIG4, SLFN11, NR1H3, TMBIM1, MPZL2, VPS29, CD302, LILRB1, NAGA, LAMP2, FIG4, MAP3K8,
LPL, PSMB8, MSR1, OSBPL11, SOCS3, ABCG1, RTP4, CCL8, SLCO2B1, MARCO, TASL, LYZ, PHACTR1, SUSD6, HLA-DOA, C2, CXCL11, FCGR1A, CD163, CCL18, ARRDC4, PTPN6, AGTRAP, CXCL2, FBXL5,
DPYD, SELENOW, GPNMB, DNAJC3, EMILIN2, FUCA1, SELENOK, TLR8, SERPINB6, ETS2, SLAMF8, NMI, SLC15A3, FCGR1CP, NAPSB, DDO, REEP5, CD9, LRG1, PLEKHF2, NAMPT, SH3GLB1, C5AR1, TMEM167B, ITGAM
